Organism: Mus musculus
Source: miEAA, miRWalk GO mature

microRNAs (4):
mmu-miR-340-5p, mmu-miR-425-5p, mmu-miR-24-3p, mmu-mir-137

microRNA set: GO0032453 histone demethylase activity h3 k4 specific
